GO term: protein import into peroxisome matrix, receptor recycling
Species: Danio rerio
Database: Gene Ontology annotations
Description: The process in which peroxisome targeting sequence receptors dissociates from cargo proteins and are returned to the cytosol.
Identifier: GO:0016562
Synonyms: peroxisome matrix protein import, receptor recycling; protein transport into peroxisome matrix, receptor recycling; receptor recycling during peroxisome matrix protein import; receptor recycling during protein import into peroxisome matrix; receptor recycling during protein transport into peroxisome matrix
Parent terms: is a receptor recycling; part of protein import into peroxisome matrix
Aspect: biological process
Evidence codes: ISS sequence or structural similarity

Genes annotated directly (1):
- pex2 (peroxisomal biogenesis factor 2): involved in, ISS
